Gene list: Spondylometaphyseal dysplasia, Sedaghatian type ORPHA:93317
Species: Homo sapiens
Database: Enrichr library Orphanet Augmented 2021
Set type: genes associated with a disease
Resource: http://www.orphadata.org/

Genes (101):
- ADRM1 (ADRM1 26S proteasome ubiquitin receptor)
- AKR7A2 (aldo-keto reductase family 7 member A2)
- ALDOA (aldolase, fructose-bisphosphate A)
- ALKBH7 (alkB homolog 7, RNA demethylase)
- AP2S1 (adaptor related protein complex 2 subunit sigma 1)
- ARF1 (ARF GTPase 1)
- ARF5 (ARF GTPase 5)
- ARL6IP4 (ARF like GTPase 6 interacting protein 4)
- ATP6V1F (ATPase H+ transporting V1 subunit F)
- AURKAIP1 (aurora kinase A interacting protein 1)
- BAD (BCL2 associated agonist of cell death)
- BBLN (bublin coiled coil protein)
- BCAP31 (B cell receptor associated protein 31)
- BCKDK (branched chain keto acid dehydrogenase kinase)
- BSG (basigin (Ok blood group))
- C19orf53 (chromosome 19 open reading frame 53)
- CCDC124 (coiled-coil domain containing 124)
- CDC37 (cell division cycle 37, HSP90 cochaperone)
- CHLSN (cholesin)
- CHMP1A (charged multivesicular body protein 1A)
- CHMP6 (charged multivesicular body protein 6)
- CIAO2B (cytosolic iron-sulfur assembly component 2B)
- COPE (coat protein complex I subunit epsilon)
- COX4I1 (cytochrome c oxidase subunit 4I1)
- COX8A (cytochrome c oxidase subunit 8A)
- CUEDC2 (CUE domain containing 2)
- DCXR (dicarbonyl and L-xylulose reductase)
- DGCR6L (DiGeorge syndrome critical region gene 6 like)
- DPM3 (dolichyl-phosphate mannosyltransferase subunit 3, regulatory)
- DRAP1 (DR1 associated protein 1)
- DYNLRB1 (dynein light chain roadblock-type 1)
- ECHS1 (enoyl-CoA hydratase, short chain 1)
- EDF1 (endothelial differentiation related factor 1)
- EIF3G (eukaryotic translation initiation factor 3 subunit G)
- ELOB (elongin B)
- FAM174C (family with sequence similarity 174 member C)
- FBXW5 (F-box and WD repeat domain containing 5)
- FIS1 (fission, mitochondrial 1)
- GADD45GIP1 (GADD45G interacting protein 1)
- GET3 (guided entry of tail-anchored proteins factor 3, ATPase)
- GPAA1 (glycosylphosphatidylinositol anchor attachment 1)
- GPS1 (G protein pathway suppressor 1)
- GPX4 (glutathione peroxidase 4)
- HCFC1R1 (host cell factor C1 regulator 1)
- IDH3G (isocitrate dehydrogenase (NAD(+)) 3 non-catalytic subunit gamma)
- ISOC2 (isochorismatase domain containing 2)
- LAMTOR2 (late endosomal/lysosomal adaptor, MAPK and MTOR activator 2)
- LMAN2 (lectin, mannose binding 2)
- MAF1 (MAF1 negative regulator of RNA polymerase III)
- METTL26 (methyltransferase like 26)
- MIF (macrophage migration inhibitory factor)
- MPG (N-methylpurine DNA glycosylase)
- MRPL12 (mitochondrial ribosomal protein L12)
- MRPL28 (mitochondrial ribosomal protein L28)
- MRPL38 (mitochondrial ribosomal protein L38)
- MRPL41 (mitochondrial ribosomal protein L41)
- MRPL54 (mitochondrial ribosomal protein L54)
- MRPL55 (mitochondrial ribosomal protein L55)
- MRPS34 (mitochondrial ribosomal protein S34)
- MZT2B (mitotic spindle organizing protein 2B)
- NAA38 (N-alpha-acetyltransferase 38, NatC auxiliary subunit)
- NDUFA11 (NADH:ubiquinone oxidoreductase subunit A11)
- NDUFA13 (NADH:ubiquinone oxidoreductase subunit A13)
- NDUFB10 (NADH:ubiquinone oxidoreductase subunit B10)
- NDUFB11 (NADH:ubiquinone oxidoreductase subunit B11)
- NDUFB7 (NADH:ubiquinone oxidoreductase subunit B7)
- NDUFS8 (NADH:ubiquinone oxidoreductase core subunit S8)
- PHPT1 (phosphohistidine phosphatase 1)
- POLR2E (RNA polymerase II, I and III subunit E)
- POLR2I (RNA polymerase II subunit I)
- POLR2L (RNA polymerase II, I and III subunit L)
- PRDX5 (peroxiredoxin 5)
- PSMD8 (proteasome 26S subunit, non-ATPase 8)
- RAB1B (RAB1B, member RAS oncogene family)
- RABAC1 (Rab acceptor 1)
- RBM42 (RNA binding motif protein 42)
- RPS19BP1 (ribosomal protein S19 binding protein 1)
- SCAND1 (SCAN domain containing 1)
- SCYL1 (SCY1 like pseudokinase 1)
- SDF4 (stromal cell derived factor 4)
- SERF2 (small EDRK-rich factor 2)
- SGTA (small glutamine rich tetratricopeptide repeat co-chaperone alpha)
- SHARPIN (SHANK associated RH domain interactor)
- SLC25A1 (solute carrier family 25 member 1)
- SLC25A11 (solute carrier family 25 member 11)
- SSNA1 (SS nuclear autoantigen 1)
- STUB1 (STIP1 homology and U-box containing protein 1)
- TIMM13 (translocase of inner mitochondrial membrane 13)
- TMED1 (transmembrane p24 trafficking protein 1)
- TMEM115 (transmembrane protein 115)
- TMEM141 (transmembrane protein 141)
- TMEM219 (transmembrane protein 219)
- TRIR (telomerase RNA component interacting RNase)
- TSR3 (TSR3 ribosome maturation factor)
- TSSC4 (tumor suppressing subtransferable candidate 4)
- TUFM (Tu translation elongation factor, mitochondrial)
- UQCR11 (ubiquinol-cytochrome c reductase, complex III subunit XI)
- UQCRC1 (ubiquinol-cytochrome c reductase core protein 1)
- WDR18 (WD repeat domain 18)
- WDR83OS (WD repeat domain 83 opposite strand)
- ZFPL1 (zinc finger protein like 1)
